# ZNF284 (zinc finger protein 284)

Organism: Homo sapiens
Source: ChEA3 tissue library, innate immunity
Content: genes co-expressed with the factor in samples of this tissue

Co-expressed genes (300):
ALG14 ZNF829 ZNF26 EFCAB11 CRX FAM221A TMPRSS4 ZNF765 RAD54L2 MCF2L2 EFCAB5 NEK5 GCNT3 LYPD5 ZNF426 RP11-15G8.1 PIWIL3 PGBD4 HSD17B13 CCT6B SAG SPATA6L PDZD7 APELA OTUD6A
NOS1 ZNF835 RP1-296G17.3 ZNF7 KARS1P3 CA5A PCDHB1 KCNG4 LRRC2 ZNF442 RP11-286N22.8 SYT12 GDPGP1 TTC39C TCF23 KLRD1 ZNF383 SPINK9 PKD1L2 PGM5P2 LRRC74BNL CCDC27 MYLK3 MRPS23 CYP1A2
SLC15A1 SCLY PIGB LYRM7 FAM228B MGAT4C CFAP69 NPFFR1 HINFP DMAC2L RPS6KA5 GPLD1 CRPPA ZBTB8A HNRNPA1P54 DEPDC4 GUSBP3 APOBEC3D CYP3A5 RP5-1000K24.2 ZBTB8B CIBAR1P2 AC008914.1 RP11-111M22.2 ZNF716
KIF6 RBM22P2 POU2AF1 DENND2C ZNF665 IQANK1 C4orf36 C2orf81 MTO1 METTL8 ONECUT3 GSDMB RAD51C ADH4 SCRG1 METTL21A ZNF527 FBXO15 ZC3H8 ZNF850 ZNF280B SACK1F MAB21L3 RASEF COL28A1
ZDHHC15 RHD RBFOX3 ZNF891 SENP5 HTN1 RP5-994D16.11 KCNJ6 C15orf40 GSTO2 VSIG10 PDE11A FBXO48 ELAPOR1 SLX4IP AKR1B15 GEMIN6 ZNF70 INMT TRIM41 PXMP4 TRIM72 AFG2A ZNF793 AARD
ZNF585B ZNF774 AC073065.3 RP11-307A17.2 SLC35G5 TRAPPC2 BTBD9 SLC30A7 HERC2P8 GABPB2 TSLIG3C CHST12 ASB18 SLC52A1 Z97634.3 KIR3DX1 SERTAD4BP C6orf132 CMB9-22P13.1 INO80C PLPP2 TRAPPC3L CCR4 SLC3A1 ZBTB25
CFAP74 WFDC1 CYP4F8 CYB5R5 CFAP68 AC008686.1 GRAMD4P3 HERC2P5 EYA3 NUDT6 SEPTIN14 SIM2 PLA2G2C KCNV1 CIMIP5 DAND5 ZNF826P POLR1C SLFN12L ZNF562 SLC27A5 CFAP97D1 TOGARAM2 C12orf60 PPIAL4G
LCLAT1 GNRHR2 RP11-10O17.1 EFCAB12 REXO1L1P ZNF546 BCAS4 PRND MMS22L NAALADL2 LIPH PLAG1 ZNHIT1 PDE4C FLRT2 PARD6B GYG2P1 CLDN4 IRAK1BP1 WTIP ANKRD36BP2 PPP1R13L SLC35A3 MANSC1 PLA2R1
TRIM59 ASB3 CFAP221 ANKS4B TAF8 SLC9A4 ATAD3C CCDC122 TFAP4 RP11-583F2.1 FUT1 ZNF268 SPP2 ZNF486 FBXL18 AP006285.1 AP006285.2 CRYBB2P1 FAM107A DCD EXPH5 ZNF493 RAD51D MINAR2 SLC28A2
AL023875.1 HLA-V POLN CTD-2062F14.2 SLC1A6 RP11-93O17.2 TRPV3 SCYL3 ACKR2 KLK2 RIC8B SMAD2 CEP41 SKINT1L SMIM11B MLANA RP11-229P13.2 TSSC2 CTC-543D15.1 POU2F3 SLC24A2 CPEB1 ADAMTSL3 ABO RP11-578F21.4
AC156455.2 KIAA1328 SCAND2P CDKL5 TSPAN10 SLC13A5 C2CD3 MTND1P10 ADAM32 FSD2 RP11-169L17.3 CCDC158 MIA2 TRIML2 TCTN1 CCDC142 TMTC3 SLC35E3 RP11-804M7.1 SPIRE2 SIX3 NOPCHAP1 CHST6 RPAP2 RP11-38O23.4
ARID5B SPATA17 WDR43 FRK TMEM212 LMOD3 NAP1L6P RP11-484L7.1 TIPE1 YAF2 C8orf34 DNAH2 ZNF37A AC109486.1 U2AF1L4 RP11-290O12.1 SHOX ANKRD30B MS4A2 LRRC74B TRIM73 ZNF667 MROH7 AP4S1 MRPS17P1
